GO term: glucose 6-phosphate:phosphate antiporter activity
Species: Escherichia coli K-12
Database: Gene Ontology annotations
Description: Enables the transfer of a solute or solutes from one side of a membrane to the other according to the reaction: glucose 6-phosphate(out) + phosphate(in) = glucose 6-phosphate(in) + phosphate(out).
Identifier: GO:0061513
Synonyms: glucose 6-phosphate:inorganic phosphate antiporter activity
Parent terms: is a glucose-6-phosphate transmembrane transporter activity; is a hexose-phosphate:phosphate antiporter activity
Aspect: molecular function
Evidence codes: IBA biological aspect of ancestor

Genes annotated directly (3):
- uhpT (hexose-6-phosphate:phosphate antiporter): enables, IBA
- uhpC (inner membrane protein sensing glucose-6-phosphate): enables, IBA
- glpT (sn-glycerol 3-phosphate:phosphate antiporter): enables, IBA
